# STAT family protein binding (GO:0097677)

Organism: Mus musculus
Source: miEAA, GO Annotations indirect mature

microRNAs (44):
mmu-miR-101a-3p, mmu-miR-101b-3p, mmu-miR-10a-5p, mmu-miR-10b-5p, mmu-miR-1192, mmu-miR-1195, mmu-miR-124-3p, mmu-miR-125a-3p, mmu-miR-126a-3p, mmu-miR-126a-5p, mmu-miR-132-3p, mmu-miR-144-3p, mmu-miR-146a-5p, mmu-miR-155-5p, mmu-miR-17-5p, mmu-miR-20a-5p, mmu-miR-26a-5p, mmu-miR-27a-3p, mmu-miR-27b-3p, mmu-miR-290a-5p, mmu-miR-292a-5p, mmu-miR-3082-5p, mmu-miR-3087-3p, mmu-miR-3089-5p, mmu-miR-329-3p,
mmu-miR-339-5p, mmu-miR-344d-3p, mmu-miR-344e-3p, mmu-miR-3470b, mmu-miR-362-3p, mmu-miR-363-5p, mmu-miR-410-3p, mmu-miR-466i-3p, mmu-miR-466m-3p, mmu-miR-466o-3p, mmu-miR-467f, mmu-miR-495-3p, mmu-miR-590-3p, mmu-miR-665-3p, mmu-miR-667-3p, mmu-miR-669m-3p, mmu-miR-690, mmu-miR-706, mmu-miR-804
